# Adrenoceptors (ADR)

Organism: Homo sapiens
Source: HGNC gene groups

The adrenergic receptors (or adrenoceptors ) are a class of G protein-coupled receptors that are targets of the catecholamines, especially norepinephrine (noradrenaline) and epinephrine (adrenaline).  Many cells possess these receptors, and the binding of a catecholamine to the receptor will generally stimulate the sympathetic nervous system. The sympathetic nervous system is responsible for the fight-or-flight response, which includes widening the pupils of the eye, mobilizing energy, and diverting blood flow from non-essential organs to skeletal muscle.

Members (9):
ADRA1A, ADRA1B, ADRA1D, ADRA2A, ADRA2B, ADRA2C, ADRB1, ADRB2, ADRB3

Identifier: HGNC group 169
Parent terms: subgroup of Amine receptors
